GO term: regulation of epidermal cell division
Species: Macaca mulatta
Database: Gene Ontology annotations
Description: Any process that modulates the frequency, rate or extent of the physical partitioning and separation of an epidermal cell into daughter cells. An epidermal cell is any of the cells that make up the epidermis.
Identifier: GO:0010482
Parent terms: is a regulation of cell division
Regulates: regulates epidermal cell division
Aspect: biological process
Evidence codes: IBA biological aspect of ancestor; IEA electronic annotation

Genes annotated directly (3):
- KDF1 (keratinocyte differentiation factor 1): involved in, IBA; IEA
- SFN (stratifin): involved in, IEA
- TP63 (tumor protein p63): involved in, IEA
